GO term: biotin import across plasma membrane
Species: Gallus gallus
Database: Gene Ontology annotations
Description: The directed movement of biotin from outside of a cell, across the plasma membrane and into the cytosol.
Identifier: GO:1905135
Synonyms: biotin import into cell
Parent terms: is a biotin transport; is a vitamin transmembrane transport; is a import across plasma membrane; is a carboxylic acid transmembrane transport
Aspect: biological process
Evidence codes: IEA electronic annotation

Genes annotated directly (2):
- SLC27A1 (solute carrier family 27 member 1): involved in, IEA
- SLC5A6 (solute carrier family 5 member 6): involved in, IEA
